Relations of Homo sapiens ZNF655 in curated interaction databases, through Pathway Commons

ZNF655 interacts with ACSL6 (IntAct/BioGRID) [PMID 32296183]; ANKRD11 (IntAct/BioGRID) [PMID 32296183]; AP1M1 (IntAct/BioGRID) [PMID 32296183]; ASB6 (IntAct/BioGRID) [PMID 32296183]; ASMTL (IntAct/BioGRID) [PMID 32296183]; ATOSB (IntAct/BioGRID) [PMID 32296183]; ATPAF2 (IntAct/BioGRID) [PMID 32296183]; BAG3 (BioGRID) [PMID 23824909]; BARD1 (IntAct/BioGRID) [PMID 32296183]; BBS7 (IntAct/BioGRID) [PMID 28514442, 33961781]; BORCS6 (IntAct/BioGRID) [PMID 32296183]; BYSL (IntAct/BioGRID) [PMID 32296183]; C4BPB (IntAct/BioGRID) [PMID 26186194, 28514442, 33961781]; C8orf34 (BioGRID) [PMID 32296183]; C8orf74 (IntAct/BioGRID) [PMID 32296183]; CAPN7 (IntAct/BioGRID) [PMID 32296183]; CARD9 (IntAct/BioGRID) [PMID 25416956, 32296183]; CBY2 (IntAct/BioGRID) [PMID 25416956, 31515488]; CCDC116 (IntAct/BioGRID) [PMID 32296183]; CCDC179 (IntAct/BioGRID) [PMID 32296183]; CCDC57 (IntAct/BioGRID) [PMID 32296183]; CCDC71 (BioGRID) [PMID 34780483]; CCDC74A (IntAct/BioGRID) [PMID 32296183]; CCHCR1 (IntAct/BioGRID) [PMID 32296183]; CCNH (IntAct/BioGRID) [PMID 32296183].
ZNF655 interacts with CDC37 (IntAct/BioGRID) [PMID 32296183]; CDK4 (IntAct/BioGRID/HPRD) [PMID 15558030, 32296183]; CDR2L (IntAct/BioGRID) [PMID 32296183]; CEP57L1 (IntAct/BioGRID) [PMID 32296183]; CPNE7 (IntAct/BioGRID) [PMID 32296183]; CRACR2A (IntAct/BioGRID) [PMID 32296183]; CUL3 (BioGRID) [PMID 35563538]; CWF19L2 (IntAct/BioGRID) [PMID 32296183]; DBF4B (IntAct/BioGRID) [PMID 32296183]; DEUP1 (IntAct/BioGRID) [PMID 32296183]; DISC1 (BioGRID) [PMID 33961781]; DPF2 (IntAct/BioGRID) [PMID 32296183]; DUSP4 (IntAct/BioGRID) [PMID 32296183]; EGLN3 (IntAct/BioGRID) [PMID 32296183]; EHMT2 (DIP) [PMID 27339988]; EIF4EBP1 (IntAct/BioGRID) [PMID 32296183]; ELAVL1 (DIP) [PMID 27339988]; EMILIN1 (IntAct/BioGRID) [PMID 32296183]; EVL (IntAct/BioGRID) [PMID 32296183]; EXOSC5 (IntAct/BioGRID) [PMID 32296183]; FADS2 (IntAct/BioGRID) [PMID 32296183]; FAM81A (IntAct/BioGRID) [PMID 32296183]; FAM81B (IntAct/BioGRID) [PMID 32296183]; FAM90A1 (IntAct/BioGRID) [PMID 32296183]; FARS2 (IntAct/BioGRID) [PMID 32296183].
ZNF655 interacts with FBXL9P (BioGRID) [PMID 32296183]; FHL2 (IntAct/BioGRID) [PMID 32296183]; FKBP6 (IntAct/BioGRID) [PMID 32296183]; GEM (IntAct/BioGRID) [PMID 32296183]; GFAP (IntAct/BioGRID) [PMID 32296183]; GSTP1 (IntAct/BioGRID) [PMID 32296183]; GUCD1 (IntAct/BioGRID) [PMID 32296183]; HAPLN2 (IntAct/BioGRID) [PMID 32296183]; HEXIM2 (IntAct/BioGRID) [PMID 32296183]; HNF4A (BIND) [PMID 14988562]; HOMER3 (IntAct/BioGRID) [PMID 32296183]; HOOK1 (IntAct/BioGRID) [PMID 32296183]; HOXB5 (IntAct/BioGRID) [PMID 32296183]; HPCAL1 (IntAct/BioGRID) [PMID 32296183]; HSD3B7 (IntAct/BioGRID) [PMID 32296183]; HTT (IntAct/BioGRID) [PMID 17500595, 23275563, 32814053]; HUNK (IntAct) [PMID 35914814]; IDI1 (IntAct/BioGRID) [PMID 32296183]; IMP3 (IntAct/BioGRID) [PMID 32296183]; INTS10 (IntAct/BioGRID) [PMID 32296183]; INTS13 (IntAct/BioGRID/HPRD) [PMID 16189514, 31515488]; INTS14 (BioGRID) [PMID 35271311]; IP6K3 (IntAct/BioGRID) [PMID 32296183]; ITGB5 (IntAct/BioGRID) [PMID 32296183]; JRK (IntAct/BioGRID) [PMID 32296183].
ZNF655 interacts with KCNA4 (BioGRID) [PMID 33961781]; KIFC3 (IntAct/BioGRID) [PMID 25416956, 32296183]; KRT40 (IntAct/BioGRID) [PMID 25416956]; KRT76 (IntAct/BioGRID) [PMID 32296183]; KRT85 (IntAct/BioGRID) [PMID 32296183]; KRT86 (IntAct/BioGRID) [PMID 32296183]; KRTAP4-12 (IntAct/BioGRID/HPRD) [PMID 16189514]; KRTAP5-9 (IntAct/BioGRID) [PMID 32296183]; KRTAP9-8 (IntAct/BioGRID) [PMID 32296183]; LCE3C (IntAct/BioGRID) [PMID 32296183]; LCE4A (IntAct/BioGRID) [PMID 32296183]; LCE5A (IntAct/BioGRID) [PMID 32296183]; LGALS14 (IntAct/BioGRID) [PMID 32296183]; LMO2 (IntAct/BioGRID) [PMID 32296183]; LNX1 (IntAct/BioGRID) [PMID 32296183]; MACO1 (IntAct/BioGRID) [PMID 32296183]; MAD2L2 (IntAct/BioGRID) [PMID 32296183]; MAGEA11 (IntAct/BioGRID/HPRD) [PMID 16189514]; MAGEA2 (BioGRID) [PMID 25416956]; MAGEA2B (BioGRID) [PMID 25416956]; MAGEA9 (BioGRID) [PMID 33961781]; MAGEA9B (BioGRID) [PMID 33961781]; MBD3 (IntAct/BioGRID) [PMID 32296183]; MED21 (IntAct/BioGRID) [PMID 25416956]; MEMO1 (IntAct/BioGRID) [PMID 32296183].
ZNF655 interacts with METTL21A (IntAct/BioGRID) [PMID 32296183]; MIS18A (IntAct/BioGRID) [PMID 32296183]; MITD1 (IntAct/BioGRID) [PMID 32296183]; MPP3 (IntAct/BioGRID) [PMID 32296183]; MRFAP1 (IntAct/BioGRID) [PMID 32296183]; MRPL28 (IntAct/BioGRID) [PMID 32296183]; MTMR9 (IntAct/BioGRID) [PMID 32296183]; MTUS2 (IntAct/BioGRID) [PMID 16189514]; MXI1 (IntAct/BioGRID) [PMID 32296183]; NAA10 (IntAct/BioGRID) [PMID 32296183]; NDC80 (IntAct/BioGRID) [PMID 32296183]; NECAB2 (IntAct/BioGRID) [PMID 32296183]; NGB (IntAct/BioGRID) [PMID 32296183]; NKX3-1 (IntAct/DIP) [PMID 27339988]; NOTUM (IntAct/BioGRID) [PMID 32296183]; NR3C1 (DIP) [PMID 27339988]; NUDT21 (IntAct/BioGRID) [PMID 32296183]; NUDT22 (IntAct/BioGRID) [PMID 32296183]; NXT2 (IntAct/BioGRID) [PMID 32296183]; OIP5 (IntAct/BioGRID) [PMID 32296183]; OSTF1 (BioGRID) [PMID 32296183]; OTUD4 (IntAct/BioGRID) [PMID 32296183]; P2RX7 (IntAct/BioGRID) [PMID 32296183]; PBX3 (IntAct/BioGRID) [PMID 32296183]; PCSK5 (IntAct/BioGRID) [PMID 32296183].
ZNF655 interacts with PFKFB1 (IntAct/BioGRID) [PMID 32296183]; POLR1C (IntAct/BioGRID) [PMID 32296183]; POLR2B (DIP) [PMID 27339988]; POLR2K (BioGRID) [PMID 35271311]; PRDM4 (HPRD) [PMID 16189514]; PRR35 (IntAct/BioGRID) [PMID 32296183]; RC3H2 (BioGRID) [PMID 30209976]; RIGI (BioGRID) [PMID 32513696]; RIN3 (IntAct/BioGRID) [PMID 25814554]; RINT1 (IntAct/BioGRID) [PMID 25416956, 31515488]; RNF2 (DIP) [PMID 27339988]; RNF4 (BioGRID) [PMID 29180619]; RRM1 (IntAct/BioGRID) [PMID 32296183]; RUNX1T1 (IntAct/BioGRID) [PMID 32296183]; S100A2 (BioGRID) [PMID 33961781]; SENP5 (DIP) [PMID 27339988]; SH2D4A (IntAct/BioGRID) [PMID 32296183]; SIGLEC6 (IntAct/BioGRID) [PMID 32296183]; SLC12A4 (IntAct/BioGRID) [PMID 32296183]; SMARCD1 (IntAct/BioGRID) [PMID 32296183]; SMG9 (IntAct/BioGRID) [PMID 32296183]; SPANXN2 (IntAct/BioGRID) [PMID 32296183]; SPRED1 (IntAct/BioGRID) [PMID 32296183]; SPRY3 (IntAct/BioGRID) [PMID 32296183]; SRGAP2B (IntAct/BioGRID) [PMID 32296183].
ZNF655 interacts with SSRP1 (BioGRID) [PMID 35271311]; SUPT5H (BioGRID) [PMID 35271311]; SZT2 (IntAct/BioGRID) [PMID 32296183]; TALDO1 (BioGRID) [PMID 26186194]; TCEANC (IntAct/BioGRID) [PMID 32296183]; TEKT4 (IntAct/BioGRID) [PMID 32296183]; TEX19 (BioGRID) [PMID 33961781]; TEX28 (IntAct/BioGRID) [PMID 32296183]; TEX28P1 (IntAct/BioGRID) [PMID 32296183]; TEX28P2 (IntAct/BioGRID) [PMID 32296183]; THAP6 (IntAct/BioGRID) [PMID 32296183]; TIMM10 (IntAct/BioGRID) [PMID 32296183]; TLK1 (IntAct/BioGRID) [PMID 32296183]; TNS2 (IntAct/BioGRID) [PMID 25814554]; TOP1 (DIP) [PMID 27339988]; TRAF2 (IntAct/BioGRID) [PMID 25416956]; TRAF5 (IntAct/BioGRID) [PMID 32296183]; TRAPPC2 (IntAct/BioGRID) [PMID 32296183]; TRAPPC2B (BioGRID) [PMID 32296183]; TRIM28 (BioGRID) [PMID 33961781]; TRIM37 (IntAct/BioGRID/HPRD) [PMID 16189514]; TRIM41 (IntAct/BioGRID) [PMID 32296183]; TRIM72 (IntAct/BioGRID) [PMID 32296183]; TRIP13 (IntAct/BioGRID/HPRD) [PMID 16189514]; TSPYL4 (IntAct/BioGRID) [PMID 32296183].
ZNF655 interacts with TXNDC9 (IntAct/BioGRID) [PMID 32296183]; USHBP1 (IntAct/BioGRID) [PMID 32296183]; VAV1 (IntAct/BioGRID/HPRD) [PMID 15558030]; VPS26C (IntAct/BioGRID) [PMID 32296183]; VPS39 (BioGRID) [PMID 35271311]; VPS9D1 (IntAct/BioGRID) [PMID 32296183]; XPA (IntAct/BioGRID) [PMID 32296183]; YPEL5 (IntAct/BioGRID) [PMID 32296183]; ZBTB16 (IntAct/BioGRID) [PMID 32296183]; ZC2HC1C (IntAct/BioGRID) [PMID 32296183]; ZNF330 (IntAct/BioGRID) [PMID 32296183]; ZNF552 (IntAct/BioGRID) [PMID 32296183]; ZNF648 (IntAct/BioGRID) [PMID 32296183]; ZNF792 (IntAct/BioGRID) [PMID 32296183]; ZNF837 (IntAct/BioGRID) [PMID 32296183].